# TEAD4 (TEA domain transcription factor 4)

Organism: Homo sapiens
Source: ChEA3 tissue library, liver
Content: genes co-expressed with the factor in samples of this tissue

Co-expressed genes (300):
PPM1G, CCT7, ISL2, LMNB2, NOP2, DHX37, EFTUD2, TCOF1, GALR2, IPO4, LRP8, SPINDOC, TWNK, MYBBP1A, ALYREF, RUVBL1, GBX2, CCDC137, NME2, PRMT1, CDC6, RABL6, EIF5A, STIP1, FOXM1,
SPHK1, ADRM1, SNRPB, PRPF6, ATAD3A, MRGBP, NME1, CBX2, CIZ1, HNRNPAB, PSMC3IP, TLCD3A, TPD52L2, ZMYND19, CYCSP6, ARFGAP1, RRP9, UHRF1, NPM3, FTSJ3, RPL8, NLE1, NOC2L, VARS1, LRRC59,
TSR1, PGAM5, PHF19, MNX1, NUP188, QSOX2, FBL, YBX1, CCT5, EIF3B, SENP3, CCT4, GRIN2D, NUCLEOLIN, BYSL, CDK5R2, RRP1B, PLK1, GEMIN4, TRIM28, PRDM12, CAD, SRM, NACC1, ANKRD13B,
SMYD5, HNRNPM, PRMT5, PKN3, IMPDH1, USP5, CCDC86, PTBP1, SLC16A3, DMRTA2, HSP90AB1, IRAK1, ATAD3B, DPF1, STK32C, GPRIN1, NELFB, MCM3, ABCF1, ENO1, TRAIP, RRP1, KIF7, DDX49, RPL27,
FLNA, AATF, ARHGAP39, GPR156, RRP12, RAB35, PRPF19, PSMD2, HOXC9, WRAP53, SH3GL1, AHSA1, MYBL2, FSCN1, PIMREG, PSMD3, EHMT2, ABCF2, PDCD11, XRCC6, FARSA, CHAF1A, CDCA4, NONO, RNASEH2A,
KHSRP, SLC25A6, PODXL2, SLX9, MYLK2, FOXK2, EIF4A3, SLC52A2, SPATS2, DDX54, RAD54L, KPNA2, CDC20, GTF2F1, CDKN2A, CDC37, COLGALT1, LRFN4, CHST10, TMEM250, HOMER3, PYCR1, HOXC5, DHX33, SOX12,
SMIM45, NCS1, CDC25B, TKT, TMEM201, RAVER1, SNRNP200, YBX3, GCN1, RALY, KIF18B, DLX2, UCK2, LHX5, DLX4, SMARCD1, G6PC3, PES1, WDR4, FTSJ1, KHDRBS1, EPOP, POLR3A, PRPF8, ERCC2,
PFAS, HROB, HCN2, PELP1, YKT6, SHISAL1, VAX2, DDX23, NCOR2, TRIP13, SIX2, MGAT5B, RPL35, NOB1, DLX3, WDR46, ENTR1, DHX30, RP11-424C20.2, CCT6A, CDK16, EXOSC2, CITED1, ELF4, NUP93,
SMARCA4, FBXO41, ZNF890P, CDT1, PPP1R14B, RP1-228P16.1, GTPBP4, TOR4A, SLC7A5, PKM, LAS1L, PIERCE1, DLX1, PLIN3, ABL1, UTP14A, CERS1, FANCA, DDX27, MTHFD1L, CDR2L, PWP2, GATAD2A, EIF3I, HOXC13,
GDF1, REXO4, MAPRE1, DNAJC7, RAN, SAE1, RAD51, SMARCB1, KRT81, TMEM59L, RAD51L3-RFFL, KPNB1, TOMM34, SET, KREMEN2, BRPF1, RP11-216L13.21, CTB-50L17.10, SEPTIN9, TULP3, SGTA, SAPCD2, BASP1, CTD-2161E19.1, ETV4,
DNAAF5, SF3A3, CDK4, RPSA, MYPN, PLCB3, APEX2, DLL3, GTF3C5, MCIDAS, MCRS1, LONP1, STXBP1, ADCY3, CRLF1, JPH3, UTP18, CHAF1B, CTDNEP1, AURKB, PSMB5, ZNF503, ZNF579, ADISSP, FOXL2,
SSRP1, CCAR2, FBXL16, CCDC77, RPL12, MYO10, PITX1, RCC2, COL9A3, AVPR2, AE000658.25, RP11-546B8.6, QRFP, NTMT1, KIAA1549, CENPO, CEP55, AURKA, BLMH, PLCD3, TLX3, ATIC, PKN1, RPS2, NAA10
